Organism: Homo sapiens
Source: miEAA, GO Annotations indirect mature

microRNAs (362):
hsa-miR-339-5p, hsa-miR-3153, hsa-miR-129-5p, hsa-miR-133a-3p, hsa-miR-1277-5p, hsa-miR-6870-3p, hsa-miR-4796-3p, hsa-miR-135b-3p, hsa-miR-18a-3p, hsa-miR-6799-3p, hsa-miR-1247-3p, hsa-miR-205-5p, hsa-miR-296-5p, hsa-miR-583, hsa-miR-718, hsa-miR-574-3p, hsa-miR-661, hsa-miR-567, hsa-miR-1-5p, hsa-miR-6512-3p, hsa-miR-141-5p, hsa-miR-6775-3p, hsa-miR-520d-3p, hsa-miR-147a, hsa-miR-5196-5p,
hsa-miR-5701, hsa-miR-4524b-5p, hsa-miR-4468, hsa-miR-506-3p, hsa-miR-3914, hsa-miR-134-5p, hsa-miR-6751-5p, hsa-miR-208a-3p, hsa-miR-1538, hsa-miR-6794-5p, hsa-miR-526b-3p, hsa-let-7i-5p, hsa-miR-101-3p, hsa-miR-3922-5p, hsa-miR-424-5p, hsa-miR-942-3p, hsa-miR-548q, hsa-miR-6856-5p, hsa-miR-4676-5p, hsa-miR-4659a-3p, hsa-miR-6883-5p, hsa-miR-4753-5p, hsa-miR-499a-5p, hsa-miR-140-5p, hsa-miR-106a-5p,
hsa-miR-4716-3p, hsa-miR-3976, hsa-miR-374b-5p, hsa-miR-149-3p, hsa-miR-363-3p, hsa-miR-190a-3p, hsa-miR-25-3p, hsa-miR-199a-5p, hsa-miR-186-5p, hsa-miR-6875-5p, hsa-miR-670-5p, hsa-miR-3137, hsa-miR-6073, hsa-miR-7-1-3p, hsa-miR-222-3p, hsa-miR-3619-5p, hsa-miR-4669, hsa-miR-1297, hsa-miR-5694, hsa-miR-451b, hsa-miR-4463, hsa-miR-410-3p, hsa-miR-7156-3p, hsa-miR-203a-3p, hsa-miR-4700-3p,
hsa-miR-7113-3p, hsa-miR-125a-3p, hsa-miR-3184-5p, hsa-miR-342-5p, hsa-miR-922, hsa-miR-4659b-3p, hsa-miR-6803-5p, hsa-miR-6769b-5p, hsa-miR-4270, hsa-miR-92b-3p, hsa-miR-5692a, hsa-miR-20a-5p, hsa-miR-4260, hsa-miR-450a-1-3p, hsa-miR-3126-5p, hsa-miR-503-5p, hsa-miR-206, hsa-miR-3202, hsa-miR-1249-5p, hsa-miR-126-3p, hsa-miR-21-5p, hsa-miR-299-3p, hsa-miR-5011-5p, hsa-miR-148b-3p, hsa-miR-6871-3p,
hsa-miR-5193, hsa-miR-423-5p, hsa-miR-6749-3p, hsa-miR-370-3p, hsa-miR-508-5p, hsa-miR-3613-3p, hsa-miR-1291, hsa-miR-302d-3p, hsa-miR-4279, hsa-miR-199b-3p, hsa-miR-29a-3p, hsa-miR-3074-5p, hsa-miR-95-5p, hsa-miR-150-5p, hsa-miR-4524a-5p, hsa-miR-6776-5p, hsa-miR-6733-5p, hsa-miR-16-5p, hsa-miR-32-5p, hsa-miR-24-3p, hsa-miR-887-3p, hsa-miR-877-3p, hsa-miR-8083, hsa-miR-1245a, hsa-miR-145-5p,
hsa-miR-3135a, hsa-miR-520g-3p, hsa-miR-520a-3p, hsa-miR-4756-5p, hsa-miR-16-1-3p, hsa-miR-4664-5p, hsa-miR-6887-3p, hsa-miR-6515-5p, hsa-miR-4665-5p, hsa-miR-6769a-5p, hsa-miR-6858-3p, hsa-miR-374b-3p, hsa-miR-4739, hsa-miR-208b-3p, hsa-miR-6756-5p, hsa-miR-660-3p, hsa-miR-372-3p, hsa-miR-5688, hsa-miR-329-3p, hsa-miR-374a-5p, hsa-miR-6812-5p, hsa-miR-6785-5p, hsa-miR-3160-5p, hsa-miR-9-5p, hsa-miR-744-5p,
hsa-miR-7111-5p, hsa-miR-519d-3p, hsa-miR-3944-5p, hsa-miR-6845-3p, hsa-miR-200b-3p, hsa-miR-6812-3p, hsa-miR-6819-5p, hsa-miR-1301-3p, hsa-miR-603, hsa-miR-5698, hsa-miR-302c-3p, hsa-miR-106b-3p, hsa-miR-485-3p, hsa-miR-6747-5p, hsa-miR-646, hsa-miR-148a-3p, hsa-miR-5692c, hsa-miR-3646, hsa-miR-484, hsa-miR-520h, hsa-miR-8485, hsa-miR-497-5p, hsa-miR-6736-5p, hsa-miR-3173-5p, hsa-miR-4282,
hsa-miR-6752-3p, hsa-miR-3127-3p, hsa-miR-598-5p, hsa-miR-3194-5p, hsa-miR-4519, hsa-miR-6090, hsa-miR-766-3p, hsa-miR-520c-3p, hsa-miR-17-5p, hsa-miR-8079, hsa-miR-576-5p, hsa-miR-34b-3p, hsa-miR-3179, hsa-miR-3657, hsa-miR-200c-3p, hsa-miR-5010-5p, hsa-miR-5572, hsa-miR-194-3p, hsa-miR-7152-5p, hsa-miR-3175, hsa-miR-423-3p, hsa-miR-296-3p, hsa-miR-8055, hsa-miR-26a-5p, hsa-miR-627-3p,
hsa-miR-608, hsa-miR-378a-5p, hsa-miR-369-3p, hsa-miR-3924, hsa-miR-5587-3p, hsa-miR-1275, hsa-miR-6797-5p, hsa-miR-520f-3p, hsa-miR-6783-5p, hsa-miR-6766-5p, hsa-miR-671-5p, hsa-miR-505-3p, hsa-miR-1343-3p, hsa-miR-185-5p, hsa-miR-625-5p, hsa-miR-4728-5p, hsa-miR-504-5p, hsa-miR-4263, hsa-miR-4443, hsa-miR-4291, hsa-miR-199a-3p, hsa-miR-6759-5p, hsa-miR-6816-5p, hsa-miR-373-3p, hsa-miR-27a-3p,
hsa-miR-4799-5p, hsa-miR-214-3p, hsa-miR-26b-5p, hsa-miR-6873-5p, hsa-miR-29b-3p, hsa-miR-15b-5p, hsa-miR-760, hsa-miR-383-5p, hsa-miR-6745, hsa-miR-6826-3p, hsa-miR-6740-5p, hsa-miR-7856-5p, hsa-miR-939-5p, hsa-miR-4773, hsa-miR-1343-5p, hsa-miR-20b-5p, hsa-miR-181a-5p, hsa-miR-4789-5p, hsa-miR-5088-3p, hsa-miR-363-5p, hsa-miR-205-3p, hsa-miR-4441, hsa-miR-659-3p, hsa-miR-575, hsa-miR-4525,
hsa-miR-6875-3p, hsa-miR-3196, hsa-miR-20b-3p, hsa-miR-3691-3p, hsa-miR-29c-3p, hsa-miR-6081, hsa-miR-4325, hsa-miR-569, hsa-miR-3185, hsa-miR-568, hsa-miR-4701-3p, hsa-miR-483-5p, hsa-miR-7109-5p, hsa-miR-107, hsa-miR-4723-5p, hsa-miR-6849-3p, hsa-miR-7155-5p, hsa-miR-3609, hsa-miR-302b-3p, hsa-miR-4719, hsa-miR-6783-3p, hsa-miR-4504, hsa-miR-5681b, hsa-miR-1262, hsa-miR-7850-5p,
hsa-miR-196b-5p, hsa-miR-139-3p, hsa-miR-126-5p, hsa-miR-7-2-3p, hsa-miR-362-3p, hsa-miR-6870-5p, hsa-miR-30a-5p, hsa-miR-6758-5p, hsa-miR-520b-3p, hsa-miR-3133, hsa-miR-302e, hsa-miR-34a-5p, hsa-miR-1293, hsa-miR-6742-3p, hsa-miR-93-5p, hsa-miR-495-3p, hsa-miR-125a-5p, hsa-miR-4483, hsa-miR-297, hsa-miR-589-3p, hsa-miR-367-3p, hsa-miR-4465, hsa-miR-361-5p, hsa-miR-5692b, hsa-miR-4678,
hsa-miR-378a-3p, hsa-miR-429, hsa-miR-6777-5p, hsa-miR-3941, hsa-miR-124-3p, hsa-miR-302a-3p, hsa-miR-1252-3p, hsa-miR-607, hsa-miR-4497, hsa-miR-3658, hsa-miR-6795-3p, hsa-miR-330-3p, hsa-miR-5682, hsa-miR-7703, hsa-miR-101-5p, hsa-miR-155-5p, hsa-miR-1321, hsa-miR-6737-5p, hsa-miR-3180-3p, hsa-miR-4747-5p, hsa-miR-570-3p, hsa-miR-6739-5p, hsa-miR-331-5p, hsa-miR-8062, hsa-miR-3662,
hsa-miR-548ah-5p, hsa-miR-761, hsa-miR-144-3p, hsa-miR-3942-3p, hsa-miR-4745-3p, hsa-miR-92a-3p, hsa-miR-3163, hsa-miR-676-5p, hsa-miR-3180, hsa-miR-125b-5p, hsa-miR-6793-5p, hsa-miR-10a-5p, hsa-miR-3129-5p, hsa-miR-15a-5p, hsa-miR-615-3p, hsa-miR-5007-5p, hsa-miR-1-3p, hsa-miR-6756-3p, hsa-miR-6754-5p, hsa-miR-6748-5p, hsa-miR-204-5p, hsa-miR-6720-5p, hsa-miR-195-5p, hsa-miR-450a-2-3p, hsa-miR-6838-5p,
hsa-miR-4744, hsa-miR-335-5p, hsa-miR-4735-5p, hsa-miR-4651, hsa-miR-520e-3p, hsa-miR-1296-3p, hsa-miR-487b-3p, hsa-miR-15b-3p, hsa-miR-106b-5p, hsa-miR-320a-3p, hsa-miR-3123, hsa-miR-6889-5p

microRNA set: positive regulation of p38MAPK cascade (GO:1900745)
